Organism: Homo sapiens
Source: Enrichr library DSigDB
Set type: genes related to a drug: targets, kinase assay hits, perturbation signatures and literature links
Resource: http://tanlab.ucdenver.edu/DSigDB/DSigDBv1.0/

Genes (22):
AR RARA TNF IL2 NR5A1 INS NR0B1 MDM4 CSF2 VDR ABCB1 EGFR RHO PPARG PLA2G7 MDM2 CFTR KCNK9 THRB ESR1 TDP1 NR1H4

Set: Isotretinoin BOSS
